Stenella clymene: curated Gene Ontology annotations
Source: UniProt-GOA
Evidence codes: ISS sequence or structural similarity

mitochondrial inner membrane (cellular component, GO:0005743)
- MT-CYB (Cytochrome b): located in, ISS
